Relations of Homo sapiens CNTNAP4 in MSigDB transcription factor motif sets, through Pathway Commons

CNTNAP4 has its expression controlled by ALX1; FOXA1; FOXD3; FOXJ1; FOXO4; MEF2A; NF1; OR5I1; POU1F1; POU2F1; PRRX2; TRAF4; ZEB1.